microRNA set: GO0032201 telomere maintenance via semi conservative replication
Species: Homo sapiens
Database: miEAA, miRWalk GO mature

microRNAs (39):
hsa-let-7b-5p, hsa-let-7e-5p, hsa-miR-1-3p, hsa-miR-103a-3p, hsa-miR-1226-3p, hsa-miR-1229-3p, hsa-miR-124-3p, hsa-miR-1301-3p, hsa-miR-130b-3p, hsa-miR-130b-5p, hsa-miR-146a-5p, hsa-miR-149-5p, hsa-miR-15a-5p, hsa-miR-16-5p, hsa-miR-183-5p, hsa-miR-186-5p, hsa-miR-18a-5p, hsa-miR-192-5p, hsa-miR-193b-3p, hsa-miR-196a-5p, hsa-miR-197-3p, hsa-miR-19b-3p, hsa-miR-20a-5p, hsa-miR-215-5p, hsa-miR-222-3p,
hsa-miR-24-3p, hsa-miR-26b-5p, hsa-miR-29a-3p, hsa-miR-30a-5p, hsa-miR-31-5p, hsa-miR-324-3p, hsa-miR-324-5p, hsa-miR-335-5p, hsa-miR-339-5p, hsa-miR-34a-5p, hsa-miR-615-3p, hsa-miR-744-5p, hsa-miR-92a-3p, hsa-miR-93-5p
